# negative regulation of telomere capping

Organism: Canis lupus familiaris
Source: Gene Ontology annotations
Aspect: biological process
Evidence codes: IEA electronic annotation

Any process that stops, prevents or reduces the frequency, rate or extent of telomere capping.

Genes annotated directly (3):
- RAD50 (RAD50 double strand break repair protein): involved in, IEA
- ATM (ATM serine/threonine kinase): involved in, IEA
- TERF2 (telomeric repeat binding factor 2): involved in, IEA

Further genes annotated to more specific terms (2):
- ERCC4 (ERCC excision repair 4, endonuclease catalytic subunit)
- XRCC1 (X-ray repair cross complementing 1)

Identifier: GO:1904354
Synonyms: down regulation of telomere capping; down regulation of telomere end protection; down-regulation of telomere capping; down-regulation of telomere end protection; downregulation of telomere capping; downregulation of telomere end protection
Parent terms: is a negative regulation of telomere maintenance; is a regulation of telomere capping
Regulates: negatively regulates telomere capping
Child terms with annotated genes: negative regulation of protection from non-homologous end joining at telomere (2)
